# protein phosphatase activator activity

Organism: Homo sapiens
Source: Harmonizome dataset GO Molecular Function Annotations 2023
Set type: molecular function
Association: gene-molecular function associations from curated gene annotations
Measurement: association by literature curation

Increases the activity of a protein phosphatase, an enzyme which catalyzes of the removal of a phosphate group from a protein substrate molecule. (Gene Ontology, GO_0072542)

Genes (16):
B3GAT3, CALM1, CALM2, CALM3, IGFBP3, PHACTR4, PPP1R15A, PPP2R5A, PPP2R5B, PPP2R5C, PPP2R5D, PPP2R5E, PPP4R3A, PPP4R3B, PPP4R3C, PTPA

Link: http://amigo.geneontology.org/amigo/term/GO:0072542
